# Aplasia of the proximal phalanx of the 2nd finger

Organism: Homo sapiens
Source: Human Phenotype Ontology gene annotations

Absence of the proximal phalanx of the 2nd finger.

Genes with this phenotype in their diseases (1):
- BMPR1B (bone morphogenetic protein receptor type 1B): acromesomelic dysplasia 3 (OMIM:609441, 1/1)

Identifier: HP:0009596
Synonyms: Absent innermost bone of index finger
Parent terms: is a Aplasia of the 2nd finger; is a Aplasia/Hypoplasia of the proximal phalanx of the 2nd finger; is a Aplasia of the proximal phalanges of the hand
